non-motile cilium membrane
Xenopus laevis, Gene Ontology annotations

The portion of the plasma membrane surrounding a non-motile cilium.

Identifier: GO:0098804
Parent terms: is a ciliary membrane; part of non-motile cilium
Aspect: cellular component
Evidence codes: ISS sequence or structural similarity

Genes annotated directly (2):
- smo.L (smoothened, frizzled class receptor L homeolog): is active in, ISS
- smo.S (smoothened, frizzled class receptor S homeolog): is active in, ISS
